Organism: Drosophila melanogaster
Source: FlyBase phenotype annotations (phenotypic class, or the anatomical structure affected)

Genes whose perturbation gives this phenotype (16):
- AGO2 (Argonaute 2): AGO2<414> PMID:16024657
- ball (ballchen): ball<E107> PMID:16301329; ball<trip> PMID:16301329; ball<E60> PMID:16301329
- BubR1 (Bub1-related kinase): BubR1<k06109> PMID:16162651; BubR1<Rev1> PMID:16162651
- Cdc27 (Cell division cycle 27): Cdc27<S092309> PMID:12953067
- Fmr1 (Fragile X messenger ribonucleoprotein 1): Fmr1<3> (embryonic stage) PMID:16888325
- Grip75 (Grip75): Grip75<175> PMID:16476773
- gwl (greatwall): gwl<unspecified> PMID:14970188; gwl<716> PMID:14970188
- mora (morgana): mora<c02881> (third instar larval stage) PMID:20230755
- nbs (nbs): nbs<1> PMID:16648644
- nudE (nudE): nudE<39A> PMID:19417004
- pds5 (precocious dissociation of sisters 5): pds5<e6> PMID:16207752; pds5<e3> PMID:16207752
- rad50 (rad50): rad50<Δ5.1> PMID:16648644
- sea (scheggia): sea<unspecified> PMID:19654186; sea<EP3364> PMID:19654186; sea<Δ24> PMID:19654186
- Set8 (SET domain containing 8): Set8<20> PMID:17227890
- SMC1 (Structural maintenance of chromosomes 1): SMC1<exc46> PMID:16207752
- tefu (telomere fusion): tefu<atm-6> PMID:16648644

Phenotype: condensed chromosome
